protein-lipid complex assembly
Sus scrofa, Gene Ontology annotations

The aggregation, arrangement and bonding together of proteins and lipids to form a protein-lipid complex.

Identifier: GO:0065005
Parent terms: is a protein-containing complex assembly; is a protein-lipid complex organization
Child terms with annotated genes: plasma lipoprotein particle assembly (12); lipid tube assembly (2)
Aspect: biological process
Evidence codes: IEA electronic annotation

Genes annotated directly (1):
- APOA4 (apolipoprotein A4): involved in, IEA

Further genes annotated to more specific terms (14):
ABCA1, ABCA7, ACSL3, APOB, APOE, APOM, BIN1, CIDEB, DGAT1, LPCAT3, MTTP, SNX9, SOAT1, SOAT2
